Organism: Homo sapiens
Source: MSigDB 2026.2.Hs, GO biological process

Members (29):
ARL6IP1, ARL6IP5, ATP1A2, ITGB1, NTSR1, PER2, PRAF2, SLC17A6, SLC17A7, SLC17A8, SLC1A1, SLC1A2, SLC1A3, SLC1A4, SLC1A5, SLC1A6, SLC1A7, SLC25A12, SLC25A13, SLC25A18, SLC25A22, SLC38A6, SLC3A1, SLC7A11, SLC7A13,
TNF, TTYH1, TTYH2, TTYH3

Gene list: GOBP_L_GLUTAMATE_TRANSMEMBRANE_TRANSPORT
L-glutamate transmembrane transport
Exact source: GO:0015813
